Transcription factor: GZF1 (GDNF inducible zinc finger protein 1)
Species: Homo sapiens
Database: ChEA3 tissue library, fibroblast
Content: genes co-expressed with the factor in samples of this tissue

Co-expressed genes (300):
BEND7P1, OR7E156P, AC092881.1, AC073264.6, MTND6P6, RP11-763B22.11, OR7E29P, ZBTB5, RP11-157J24.1, KRT17P8, AC003989.4, YWHAZP4, TRIP12, KRT18P51, MYO1B, RPS26P11, ZNF251, PLET1, TCFL5, MOSMO, PPP4R2, CTBP2P1, MTND5P16, ZNRF3, RP11-51F16.9,
ARFGEF2, ANKLE2, CCDC186, RPL10AP1, MCL1, KRT18P23, AC006026.1, TRIO, PURB, SPAG9, SMCR8, SCAF8, DDX6, ZXDC, SCN8A, TMEM65, RLIM, RPL31P61, DNAJA1P1, SLC2A12, RTL6, NUFIP2, RNF141, CAPN7, FBXW11,
AC125238.2, MACO1, HDLBP, CCZ1, NUTM2B, CDR2, KLHL15, RPL21P38, SPATA31G1, TASOR2, EIF3A, UBE3A, AFF4, UGGT1, CEP120, ZNF24, SLC30A1, NUAK1, HMGB1P44, CYTH2, BRD1, POLR2M, GADD45A, PANK3, ADCK1,
TDG, ARHGEF12, MTREX, EIF3B, WDR82, SUMO1P2, MAU2, DIDO1, RALGAPB, BRD2, ETF1, DPY19L1P2, SOX9, UBE3C, RC3H2, SOCS7, CCNY, TLR9, PCF11, LINC02693, TBCE, WDR26, MACF1, BACH1, CDKN1B,
TNPO1, AVL9, ZNF236, FNBP4, BPNT2, PBRM1, PANK2, NCKAP1, SLC35D1, AP000925.2, PRKY, SMCHD1, DDN, STK16, CANX, SECISBP2L, LTB4R2, MTPN, DPY19L1, C20orf204, PRKAA1, USP25, HIPK1, RAD23B, FARP2,
VIRMA, USF1P1, RP11-244K5.6, STAG1, MED13, AC026348.1, EPC2, ZNF629, LSM14B, URI1, KHNYN, ZBTB37, EFCAB8, YY1P2, HAPSTR1, TRBV11-3, ZNF507, MBNL1, TOMM70, LRRC59, RP11-748L13.2, RNF40, RP11-748L13.7, SEC23A, DYNC1H1,
IL17F, BOD1L1, EIF2A, IPO7, UVRAG, PCNX1, DRD4, PKMP3, TRAPPC10, CREBZF, NUTM2D, NCR3, TRMT112P3, TLK2, CHD1, RPRD1B, ABTB2, CX3CR1, ABL2, CAB39, DLG1, SENP3, UBTF, SPIRE1, KIF5B,
ZBTB18, TAOK2, DGAT2L6, BTBD1, CH507-42P11.8, CH507-9B2.1, KIF13A, NEK6, MYBL1, STRN, ELL, CHD6, CERK, PPP4R3A, CDK12, ADO, FITM2, BNC1, SRSF5, TCAF1, NOTCH2, KDM3A, SOCS4, TSPYL4, ATP13A3,
DDX17, PAFAH1B1, AHCTF1, DDB1, TSPYL2, AGFG1, ZFYVE9, RBM39, PDS5A, SMIM13, SETD7, FEM1B, AKT3, COPA, SETD1A, CLTC, SNX19, YWHAG, FXR2, SAFB2, SUZ12, PICALM, RP11-691N7.6, GPATCH11, MBD2,
RRBP1, RPSAP52, WRNIP1, ENTPD7, DOC2GP, AMFR, TRIM56, LEMD2, LDHAP2, RAB44, POGK, PPP3CB, OR5S1P, IFFO2, PPP1R15A, STT3B, HSPA13, FBXO30, CDC42BPB, RBM12B, U2SURP, MTND4LP1, ODC1, HECW2, AC011999.1,
ATM, MTMR3, HNRNPA1P49, IHO1, POFUT1, DLC1, PIP5K1A, RP11-98P2.1, SMAD4, FOXJ3, PCGF3, RELCH, SMG1, CTC-340A15.1, ZDBF2, PPP1R14D, DYRK2, ZNF646, YOD1, ALLC, IGLV1-51, FOXD1, ARHGAP17, NPHP4, U2AF1,
NIBAN1, RNF169, RYBP, SMURF1, RPL23AP16, ZNF606, SLC26A7, HECTD1, ARHGAP35, SCRN1, TRIM44, NISCH, OR1E1, ZNF746, XPOT, HEATR3, NSD2, GNA11, MPRIP, HNRNPA3P12, TRA2B, VEGFA, HTR1F, SACS, KRT18P49
